GO term: glycerol metabolic process
Species: Aspergillus nidulans FGSC A4
Database: Gene Ontology annotations
Description: The chemical reactions and pathways involving glycerol, 1,2,3-propanetriol, a sweet, hygroscopic, viscous liquid, widely distributed in nature as a constituent of many lipids.
Identifier: GO:0006071
Synonyms: glycerol metabolism
Parent terms: is a carbohydrate metabolic process; is a polyol metabolic process
Child terms with annotated genes: glycerol catabolic process (3)
Aspect: biological process
Evidence codes: IBA biological aspect of ancestor; IEA electronic annotation; IMP mutant phenotype

Genes annotated directly (6):
- ANIA_00034 (putative dihydroxyacetone kinase (DakA)): involved in, IEA
- ANIA_05589 (protein gcnA): involved in, IBA | acts upstream of or within, IMP PMID:2033381
- gldB (D-arabinose 1-dehydrogenase (NAD(P)(+)) gldB): acts upstream of or within, IMP PMID:12823816
- phoC (putative cyclin dependent kinase inhibitor Pho81): involved in, IEA
- ANIA_03916 (glycerol kinase): involved in, IBA
- ANIA_00137 (glycerophosphocholine phosphodiesterase): involved in, IEA
